RERG
Homo sapiens, miEAA, NPInter mature

microRNAs (7):
hsa-miR-4271 hsa-miR-1207-3p hsa-miR-3179 hsa-miR-3154 hsa-miR-133b hsa-miR-944 hsa-miR-133a-3p
